# Restless legs syndrome susceptibility to 3

Organism: Homo sapiens
Source: Enrichr library Rare Diseases GeneRIF ARCHS4 Predictions
Set type: genes associated with a disease
Resource: https://www.ncbi.nlm.nih.gov/gene/about-generif

Genes (200):
ABAT, ABLIM2, ADAM11, ADCY1, ADGRB2, AGAP1, AKAP6, ALDH2, ANK2, APBA1, APBB1, APLP1, ARHGAP21, ARHGEF9, ARNT2, ASPNAT, ATP1A2, ATP1A3, ATP1B2, ATP2B2, ATP2B3, ATP6V0A1, ATP9A, B3GAT1, BRSK1,
BSN, C1orf115, CA11, CACNB1, CADM2, CADM3, CALM1, CALM3, CAMK2A, CAMK2B, CAMK2N1, CARNS1, CELF3, CEND1, CHD5, CHN1, CLCN4, CLIP3, CLSTN3, CNTN1, COBL, CPLX1, CPLX2, CTNND2, DCLK1,
DIRAS1, DIRAS2, DLG2, DLG4, DLGAP1, DNAJC6, DNM1, DOCK3, DPP6, DTNA, ENO2, EPB41L1, FAIM2, FAM131B, FAM163B, FBXL16, FHL1, FXYD1, GABBR1, GABBR2, GABRA1, GABRD, GABRG2, GALNT17, GDI1,
GNAO1, GPRC5B, GRIN1, HAPLN4, HPCAL4, IDS, IQSEC3, JPH3, JPH4, KALRN, KCNA2, KCNC1, KCNJ9, KCNQ2, KCNT1, KIF1A, KIF1B, KIF3C, KIF5A, LGI3, LMTK3, LONRF2, LYNX1, MAP1A, MAP2,
MAPK8IP1, MAPK8IP2, MAPRE3, MAST1, MCF2L, MTURN, MYT1L, NAPB, NCAM1, NCDN, NDFIP1, NDRG2, NDRG4, NEURL1, NFASC, NPTXR, NRXN1, NRXN2, NSG2, NXPH3, NYAP1, OLFM1, PACSIN1, PALM, PDZD4,
PHYHIP, PKIA, PLEKHB1, PNMA2, PNMA8B, PPFIA4, PPP1R1A, PPP2R2C, PREPL, PRRT2, PSD, PSD2, PSD3, RAB3A, RAB6B, RAPGEF4, RASGRF1, RBFOX1, RBFOX3, RIMS3, RP3-403A15.5, RP5-1187M17.10, RPH3A, RTN1, RUNDC3A,
SCAMP5, SCD5, SCN1B, SCN2A, SCN2B, SCN3B, SCN4B, SEPTIN3, SEPTIN4, SEPTIN5, SHISA4, SLC12A5, SLC17A7, SLC1A2, SLC22A17, SLC25A23, SLC25A4, SLC6A1, SLC6A17, SLC8A2, SNAP25, SNAP91, SNCB, SORBS1, SPTBN4,
SRCIN1, STX1B, STXBP1, SULT4A1, SV2A, SV2B, SYN1, SYN2, SYNGR1, SYNPO, SYP, SYT1, SYT11, THRA, TMEM130, TMEM151B, TMEM59L, TMOD2, TPPP, TSPAN7, TTLL7, TUBB4A, UNC13A, VAMP2, VSNL1
